# positive regulation of insulin-like growth factor receptor signaling pathway

Organism: Homo sapiens
Source: Harmonizome dataset GO Biological Process Annotations 2025
Set type: biological process
Association: gene-biological process associations from curated gene annotations
Measurement: association by literature curation

Any process that increases the frequency, rate or extent of insulin-like growth factor receptor signaling. (Gene Ontology, GO_0043568)

Genes (8):
- IGF1 (insulin like growth factor 1)
- GHRHR (growth hormone releasing hormone receptor)
- GH1 (growth hormone 1)
- GHRH (growth hormone releasing hormone)
- PHIP (PHIP subunit of CUL4-Ring ligase complex)
- MYORG (myogenesis regulating glycosidase)
- CDH15 (cadherin 15)
- WNT1 (Wnt family member 1)

Link: http://amigo.geneontology.org/amigo/term/GO:0043568
